superpathway of pyrimidine deoxyribonucleotides de novo biosynthesis
Homo sapiens, Harmonizome dataset HumanCyc Pathways

Link: http://humancyc.org/HUMAN/NEW-IMAGE?type=PATHWAY&object=PWY-7211
Set type: pathway
Association: protein-pathway associations from curated pathways
Measurement: association by literature curation

Genes (19):
TYMS NME5 NME3 CTPS2 NME1 RRM1 CMPK1 CTPS1 NTPCR NME7 CAD NME4 UMPS DTYMK RRM2B DUT NME6 RRM2 CMPK2
